Gene list: abnormal ampa-mediated synaptic currents
Species: Mus musculus (genes given as human orthologs)
Database: Harmonizome dataset MPO Gene-Phenotype Associations
Description: change in the measured amplitude, current density or duration of response to stimulation of AMPA receptors (Mammalian Phenotype Ontology, MP_0002885)
Link: http://www.informatics.jax.org/searches/Phat.cgi?id=MP:0002885
Set type: phenotype
Association: gene-phenotype associations from phenotyping studies of knockout mice
Measurement: association by various assays depending on phenotype

Genes (21):
ADARB1 AKAP5 ARC ATAD1 CACNG2 CACNG8 CNIH2 DLG4 GRIA1 GRIA2 GRIA4 GRIN1 GRIN2B KALRN MAPK8IP2 NLGN3 PPP1R9B RPS6KA3 SLC17A6 STX1B SYNGAP1
